Organism: Homo sapiens
Source: DGIdb

Targets (9):
- ABCB1 (ATP binding cassette subfamily B member 1): PharmGKB
- ADRA1D (adrenoceptor alpha 1D): TTD
- CYP1A2 (cytochrome P450 family 1 subfamily A member 2): DTC
- CYP2C19 (cytochrome P450 family 2 subfamily C member 19): DTC
- CYP2C9 (cytochrome P450 family 2 subfamily C member 9): DTC
- CYP2D6 (cytochrome P450 family 2 subfamily D member 6 (gene/pseudogene)): DTC, FDA, NCI
- CYP3A4 (cytochrome P450 family 3 subfamily A member 4): DTC
- NR1I2 (nuclear receptor subfamily 1 group I member 2): PharmGKB
- SLC6A3 (solute carrier family 6 member 3): inhibitor; ChEMBL, TTD, TdgClinicalTrial

Compound: MODAFINIL
